Set: RHOV GTPase cycle
Species: Homo sapiens
Database: Harmonizome dataset Reactome Pathways 2024
Link: https://reactome.org/PathwayBrowser/#/R-HSA-9013424
Set type: pathway
Association: protein-pathway associations from curated pathways
Measurement: association by literature curation

Genes (37):
- DEPDC1B (DEP domain containing 1B)
- IQGAP1 (IQ motif containing GTPase activating protein 1)
- ZNF512B (zinc finger protein 512B)
- DST (dystonin)
- CCP110 (centriolar coiled-coil protein 110)
- PAK4 (p21 (RAC1) activated kinase 4)
- TXNL1 (thioredoxin like 1)
- ARHGEF7 (Rho guanine nucleotide exchange factor 7)
- SPTAN1 (spectrin alpha, non-erythrocytic 1)
- PAK2 (p21 (RAC1) activated kinase 2)
- PAK6 (p21 (RAC1) activated kinase 6)
- TPM4 (tropomyosin 4)
- MYO9A (myosin IXA)
- DLG5 (discs large MAGUK scaffold protein 5)
- CLTC (clathrin heavy chain)
- CEP97 (centrosomal protein 97)
- PEAK1 (pseudopodium enriched atypical kinase 1)
- NCK1 (NCK adaptor protein 1)
- RHOV (ras homolog family member V)
- GIT2 (GIT ArfGAP 2)
- USP9X (ubiquitin specific peptidase 9 X-linked)
- WASL (WASP like actin nucleation promoting factor)
- PARD6B (par-6 family cell polarity regulator beta)
- PAK1 (p21 (RAC1) activated kinase 1)
- PIK3R1 (phosphoinositide-3-kinase regulatory subunit 1)
- SPTBN1 (spectrin beta, non-erythrocytic 1)
- VANGL1 (VANGL planar cell polarity protein 1)
- EPHA2 (EPH receptor A2)
- CDC42 (cell division cycle 42)
- ARHGAP12 (Rho GTPase activating protein 12)
- MAP3K11 (mitogen-activated protein kinase kinase kinase 11)
- GIT1 (GIT ArfGAP 1)
- TPM3 (tropomyosin 3)
- PARD6A (par-6 family cell polarity regulator alpha)
- WDR6 (WD repeat domain 6)
- SH3RF1 (SH3 domain containing ring finger 1)
- NCK2 (NCK adaptor protein 2)
